CMK
Homo sapiens, Harmonizome dataset COSMIC Cell Line Gene CNV Profiles

Set type: cell line
Association: gene-cell line associations by copy number variation of gene across cell lines
Measurement: copy number variation by microarray

Low copy number (116):
PIGA, PIR, VEGFD, PIR-FIGF, ASB11, TMPRSS11E, LOC100049716, B4GALNT3, NINJ2, MIR4795, CHMP2B, POU1F1, VGLL3, GBE1, CGGBP1, HTR1F, C3orf38, ZNF654, CADM2-AS2, MIR5688, SAT2, FXR2, CADM2, SHBG, EPHA3,
CA5BP1, GRPR, REPS2, CLTRN, ZRSR2, RAI2, MAGEB17, BMX, RBBP7, ACE2, INE2, SCML1, CA5B, ASB9, PDHA1, MAP3K15, ATP1B2, BEND2, YY2, CBLL2, SMS, CTPS2, ADGRG2, SYAP1, ACOT9,
TXLNG, MIR4768, AP1S2, SAT1, NHS, MBTPS2, S100G, PTCHD1, PRDX4, RPL9, RPS6KA3, SCARNA9L, EIF1AX, MAP7D2, PHKA2, PHEX, LOC729609, KLHL15, CXorf58, ZFX-AS1, APOO, SUPT20HL1, SUPT20HL2, PDK3, MIR23C,
SCML2, PHKA2-AS1, PHEX-AS1, EIF2S3, RS1, PPEF1, BCLAF3, ZFX, TP53, SH3KBP1, SMPX, ARX, DDX53, ACOT1, CDKL5, KLHL34, PCYT1B, SCARNA23, POLA1, VCX2, CNKSR2, FOCAD, HACD4, IFNB1, IFNW1,
IFNA21, IFNA4, IFNA17, IFNA16, IFNA10, IFNA14, IFNA7, IFNA22P, IFNA5, KLHL9, IFNA6, IFNA13, IFNA2, IFNA8, IFNA1, IFNE
